Organism: Caenorhabditis elegans
Source: Alliance of Genome Resources disease annotations
Evidence codes: IEA electronic annotation

Associated genes (1):
- snx-27 (Sorting nexin-27): implicated via orthology, IEA based on SNX27 (Hsa)

Disease: Damseh-Danson neurodevelopmental disorder
An autosomal recessive intellectual developmental disability that is characterized by global developmental delay apparent from infancy and that has material basis in homozygous or compound heterozygous mutation in the SNX27 gene on chromosome 1q21.
Identifier: DOID:0051092
Synonyms: NEURODEVELOPMENTAL DISORDER WITH SEIZURES, ABSENT LANGUAGE, AND BEHAVIORAL ABNORMALITIES
Parent terms: is a autosomal recessive intellectual developmental disorder
